GO term: cellular response to gonadotropin-releasing hormone
Species: Bos taurus
Database: Gene Ontology annotations
Description: Any process that results in a change in state or activity of a cell (in terms of movement, secretion, enzyme production, gene expression, etc.) as a result of a gonadotropin-releasing hormone stimulus. Gonadotropin-releasing hormone (GnRH) is a peptide hormone responsible for the release of follicle-stimulating hormone (FSH) and luteinizing hormone (LH) from the anterior pituitary. GnRH is synthesized and released by the hypothalamus.
Identifier: GO:0097211
Synonyms: cellular response to GnRH; cellular response to gonadotrophin-releasing hormone
Parent terms: is a cellular response to peptide hormone stimulus; is a response to gonadotropin-releasing hormone
Aspect: biological process
Evidence codes: IEA electronic annotation; ISS sequence or structural similarity

Genes annotated directly (3):
- GNRHR (gonadotropin releasing hormone receptor): involved in, IEA
- MGARP (mitochondria localized glutamic acid rich protein): involved in, ISS
- GPR173 (G protein-coupled receptor 173): involved in, IEA
